Transcription factor: ZNF844 (zinc finger protein 844)
Species: Homo sapiens
Database: ChEA3, ARCHS4 co-expression library
Content: the 300 genes whose expression follows the factor's most closely across public RNA-seq samples

Co-expressed genes (300):
L2HGDH, FAM221A, ZBTB8B, CA5A, ZNF793, ZNF556, SLC35E3, RPS6KA5, TSLIG3C, ZNF506, ZBTB8A, NPFFR1, MPV17L, LRRC57, AP4S1, GEMIN6, CCDC122, ZNF713, TLCD2, HERC2P8, WTIP, HERC2P5, ZNF333, HCAR1, MORN3,
ZNF891, TCF23, TRIM72, GTF2IRD2, MCF2L2, PCDHA4, ZNF554, ORC4, KIR3DX1, CNKSR3, NMNAT1, ZNF431, ZNF445, TRIM73, ZNF26, ZNF850, ADAM20P3, ACBD7, ZNF383, ZNF70, ZNF774, OR8D1, ZNF8, CTSL3P, C5AR2,
PKD1L2, TRIM64EP, ZNF665, TMEM212, ACOT11, CYSLTR1, TMEM266, MRPS17P1, BCAS4, METTL21A, RILPL1, CFAP69, HELB, SALL4P5, OPHN1, HNRNPA1P54, SPIRE2, ABCC9, ZNF716, PSPN, TCEANC2, WDPCP, SLC25A16, OPA3, SLC26A8,
ADGRD2, ZNF320, SLC9A4, ZNF785, OR7D2, OLA1P3, OR7E94P, TGM6, ADAMTSL3, RASGRP3, TMEM192, ZNF382, FAM227A, KPNA5, MGAT4C, TOGARAM2, SHISA9, LRTOMT, ASB3, AGO3, KIF6, IZUMO2, PGBD4, CATSPERG, GABPB2,
RDH13, EFCAB12, XPNPEP3, ZKSCAN3, DAPK2, FBXO48, FAM228B, ZNF562, IL5RA, CYB5R5, MTO1, ZNF674, SCAND2P, CCDC125, SH2D3A, PDE4C, PPP5D1P, XKR9, NUGGC, ATP1A4, MOGAT3, PEX26, CNR2, ZBTB25, ASPA,
GK5, PCDHB1, JAKMIP2, ABCA9, RPAP2, U2AF2, DRC8, CLN3, RBM22P2, ZDHHC24, TSPAN10, GANAB, TMEM213, P2RX5-TAX1BP3, HINFP, TMEM105, HTN1, ZNF726, SPATA6L, SLC27A5, DAND5, ODF2L, EFCAB11, INTU, PRR19,
WNT9B, SPINK9, C2CD3, ZBTB3, CCNB3P1, RNFT2, ANKS4B, CLN5, CCDC30, CFAP54, WFDC1, ZNF90P3, PCDHGA6, PXMP4, OLA1P2, ZNF829, MSH5, PLEKHD1, ZNF99, TCAF2, TBC1D8B, SLC36A2, SNX32, SLC14A2, DMAC2L,
SPRYD4, MYLK3, CFAP92, LRRC36, ZNF587, ADAMTS4, SPC25, USP8, ZNF490, ABHD18, KCTD19, OPRD1, FRK, METTL2B, TERB1, AP1M1, ZNF273, FBXL20, TMEM182, GALR1, KCNE4, FSIP2, IHO1, REXO1L1P, KCNG4,
PTGR2, RPP14, CA5B, HDGF, SCIMP, ZNF264, GTF2IP7, POLR2J3, ZNF37BP, PLA2G4C, MANSC1, PDZD7, FRMPD1, IFT22, CYP27C1, APH1A, RAD51D, MIPOL1, HYKK, AMD1P4, BNIP3P37, LINC02210, TAF8, ZNF101, DISP2,
CEACAM22P, ARPIN, GNRHR2, CMC2, USHBP1, PRPF19, RHBG, GRAMD4P3, MOGS, INO80C, LRRC59, MPLKIP, PCSK7, TRAF7, UBXN2A, SLC52A1, PDCD6IPP2, SULT1B1, EIF4G1, TMEM236, PDE11A, IDO2, WHAMMP3, SZRD1, TTC7B,
ZNF557, ORC6, NCMAP, GPR82, SCLY, NDUFV3, ZNF675, BCL2L15, CHRNA7, ZNF766, XKR4, ZNF396, LRCH3, DMC1, ISY1-RAB43, ATXN7L3, SLC25A45, KLHL33, SFT2D2, POLRMTP1, NACC1, CATSPER2, FOXL2NB, ZNF519, COX18,
KIAA1328, P4HB, RAB1B, PTGES3L, ATP10B, NOS1, LYPD5, GPR137C, NSRP1, F2RL3, NEDD4, ARL5C, ZNF283, EBPL, EYS, PAAF1, LHFPL5, PCDHA9, NEK5, MED15P9, CDKL5, LRRC74B, NICN1, ASTN2, TCTN1
